# HP_OPPORTUNISTIC_VIRAL_INFECTION

Organism: Homo sapiens
Source: MSigDB 2026.2.Hs, Human Phenotype Ontology

Opportunistic viral infection

Members (12):
RFXANK MAGT1 DOCK8 CARD11 CD28 PIK3CD IL2RB LAT REL PIK3R1 STK4 TPP2

Exact source: HP:0033432
